Gene list: acetylcoa
Species: Homo sapiens
Database: Harmonizome dataset GeneRIF Biological Term Annotations
Set type: biological term
Association: gene-biological term associations from literature-supported statements describing functions of genes
Measurement: association by literature curation

Genes (23):
ACACA, ACACB, ACAT1, ACLY, ACSS2, AKR1B10, ASPNAT, ATAT1, BCL2L1, CHAT, EP300, HMGCL, LEP, MID1IP1, MYC, NAT14, PANK1, PANK2, PANK3, PRKAA2, SCD, SIRT1, SLC33A1
